Kinase: MAP2K3 (mitogen-activated protein kinase kinase 3)
Organism: Homo sapiens
Source: KEA3, NetworKIN library
Content: substrates predicted by NetworKIN

Predicted substrates (88):
DCC, MAP3K6, MAPK9, MAP3K11, CALD1, MAPK3, DYRK1B, TGFBR1, MAPK8IP2, MAP3K2, ARHGAP25, XIAP, PLCB2, NPHS1, MAPK8IP1, TRAF6, PTGS2, MAPK14, DCTN1, SMAD2, TXN, GEMIN5, BRAF, SLC8A1, RHOA,
MAPK8, TAOK2, TAB3, TAB2, SH3KBP1, MAP3K5, ATM, MAPK11, ITGB1BP1, MAP3K4, MMP3, CD86, MAP3K7, CCND1, TAB1, PDCD10, KDR, MAP3K10, GRM3, ELK1, PPM1A, PCDH8, MAPK13, ATF2, MMP13,
MAP3K1, RACK1, CEBPB, TNFRSF1A, MAP2K7, MAPKAPK3, DUSP1, SLC2A4, CCDC85A, ZHX2, MAPKAPK2, ORC2, CENPI, MAPK10, TGM6, HSPA6, RAC2, CASP3, MAP3K20, MAP2K4, TAOK3, MAP2K3, TP53, TAOK1, RFX4,
PTK2B, AXIN1, RIPK1, HSPB1, JUN, KRIT1, MAPK12, CREB1, MAP2K1, MAP2K6, CAMK2B, STK25, CDC42
